Disease: brain small vessel disease 1
Species: Danio rerio
Database: Alliance of Genome Resources disease annotations
Description: A brain small vessel disease that is characterized by fragile small blood vessels in the brain, leukoencephalopathy, increased risk of stroke, seizure and migraine and in some cases Axenfeld-Riegar anomaly that has material basis in autosomal dominant inheritance of heterozygous mutation in the collagen type IV alpha 1 chain gene (COL4A1) on chromosome 13q34.
Identifier: DOID:0090125
Synonyms: autosomal dominant retinal arteriolar tortuosity, infantile hemiparesis, and leukencephalopathy; brain small vessel disease 1 with or without ocular anomalies; brain small vessel disease with Axenfeld-Riegar anomaly; brain small vessel disease with Axenfeld-Rieger anomaly; brain small vessel disease with hemorrhage; brain small vessel disease with or without ocular anomalies
Parent terms: is a autosomal dominant disease; is a brain small vessel disease; is a Retinal Hemorrhage; is a Leukoencephalopathies
Evidence codes: IEA electronic annotation; TAS traceable author statement

Associated genes (1):
- col4a1 (collagen, type IV, alpha 1): implicated, TAS (umc104) PMID:40846110; TAS PMID:40846110 | implicated via orthology, IEA based on COL4A1 (Hsa), Col4a1 (Mmu)
